Gasterosteus aculeatus: curated Gene Ontology annotations
Source: UniProt-GOA
Evidence codes: ISS sequence or structural similarity

engulfment of apoptotic cell (biological process, GO:0043652)
- xkr8 (XK-related protein 8): involved in, ISS

phosphatidylserine exposure on apoptotic cell surface (biological process, GO:0070782)
- xkr8: involved in, ISS

protein dephosphorylation (biological process, GO:0006470)
- dusp29 (Dual specificity phosphatase 29): involved in, ISS

cytoplasm (cellular component, GO:0005737)
- dusp29: located in, ISS

nucleus (cellular component, GO:0005634)
- dusp29: located in, ISS

plasma membrane (cellular component, GO:0005886)
- xkr8: located in, ISS

protein serine/threonine phosphatase activity (molecular function, GO:0004722)
- dusp29: enables, ISS

protein tyrosine phosphatase activity (molecular function, GO:0004725)
- dusp29: enables, ISS

protein tyrosine/serine/threonine phosphatase activity (molecular function, GO:0008138)
- dusp29: enables, ISS
